Bethlem myopathy 1C
Xenopus laevis, Alliance of Genome Resources disease annotations

A Bethlem myopathy that has material basis in heterozygous, compound heterozygous, or homozygous mutation in the COL6A3 gene on chromosome 2q37.

Identifier: DOID:0061200
Synonyms: BTHLM1C
Parent terms: is a Bethlem myopathy; is a autosomal dominant disease; is a autosomal recessive disease
Evidence codes: IEA electronic annotation

Associated genes (2):
- col6a3.L (collagen type VI alpha 3 chain L homeolog): implicated via orthology, IEA based on COL6A3 (Hsa)
- col6a3.S (collagen type VI alpha 3 chain S homeolog): implicated via orthology, IEA based on COL6A3 (Hsa)
